# sinoatrial node development

Organism: Bos taurus
Source: Gene Ontology annotations
Aspect: biological process
Evidence codes: IEA electronic annotation

The process whose specific outcome is the progression of the sinoatrial (SA) node over time, from its formation to the mature structure. The SA node is part of the cardiac conduction system that controls the timing of heart muscle contraction. It relays electrical signals to the AV node.

Genes annotated directly (2):
- SHOX2 (SHOX homeobox 2): involved in, IEA
- GATA6 (GATA binding protein 6): involved in, IEA

Further genes annotated to more specific terms (1):
MESP1

Identifier: GO:0003163
Synonyms: SA node development; SAN development
Parent terms: is a atrial cardiac muscle tissue development; part of cardiac conduction system development
Child terms with annotated genes: sinoatrial node cell differentiation (2)
